positive regulation of clathrin-dependent endocytosis
Aspergillus nidulans FGSC A4, Gene Ontology annotations

Any process that activates or increases the frequency, rate or extent of clathrin-mediated endocytosis.

Identifier: GO:2000370
Synonyms: positive regulation of clathrin coated pit-dependent endocytosis; positive regulation of clathrin-mediated endocytosis
Parent terms: is a positive regulation of receptor-mediated endocytosis; is a regulation of clathrin-dependent endocytosis
Regulates: positively regulates clathrin-dependent endocytosis
Aspect: biological process
Evidence codes: IEA electronic annotation

Genes annotated directly (1):
- bimG: involved in, IEA
